Organism: Rattus norvegicus
Source: Rat Genome Database disease ontology annotations
Evidence codes: ISO sequence orthology

Genes annotated directly (5):
- Cftr (CF transmembrane conductance regulator): ISO from ClinVar PMID:11186891
- Ddx3y (DEAD box helicase 3, Y-linked): ISO from CTD
- Kdm5d (lysine demethylase 5D): ISO from CTD
- Rps4x-ps13 (ribosomal protein S4, X-linked, pseudogene 13): ISO from CTD
- Usp9y (ubiquitin specific peptidase 9, Y-linked): ISO from CTD; ISO from OMIM; ISO from ClinVar PMID:25741868

Disease: Y-linked spermatogenic failure 2
A spermatogenic failure that is characterized by nonobstroctive azoospermia or oligozoospermia that has material basis in interstitial deletions on the Yq11.221 chromosomal region.
Identifier: DOID:0070187
Synonyms: HYPOSPERMATOGENESIS, NONOBSTRUCTIVE, Y-LINKED; nonobstructive azoospermia, Y-linked; nonobstructive spermatogenic failure, Y-linked; SPGFY2; Y-linked nonobstructive oligospermia; Y-linked nonobstructive oligozoospermia
Parent terms: is a Y-linked monogenic disease; is a spermatogenic failure
